Compounds and their targets, Probes & Drugs
Organism: Homo sapiens

SZM-1209: RIPK1 (biochemical pActivity 7.07)
PERK-IN-6: RIPK1 (biochemical pActivity 7.16); EIF2AK3 (biochemical pActivity 8.3; cellular pActivity 7.0)
RI-962: RIPK1 (biochemical pActivity 7.46)
RIPK1-IN-4: RIPK1 (biochemical pActivity 7.6; cellular pActivity 7.05)
RIPK1-IN-17: RIPK1 (biochemical pActivity 7.77)
RIPK1-IN-19: RIPK1 (biochemical pActivity 7.82)
GSK963: RIPK1 (biochemical pActivity 7.96; cellular pActivity 8.1)
Zharp1-211: RIPK1 (biochemical pActivity 8.06)
GSK-2982772: RIPK1 (biochemical pActivity 8.07)
ZB-R-55: RIPK1 (biochemical pActivity 8.24)
GSK962: RIPK1 (biochemical pActivity 8.4)
RIP1 kinase inhibitor 1: RIPK1 (biochemical pActivity 9.04; cellular pActivity 8.89)
PD121283: RIPK1 (cellular pActivity 6.25)
R1-ICR-5: RIPK1 (degrader)
PD076549: RIPK1 (inhibitor; biochemical pActivity 6.4)
flizasertib: RIPK1 (inhibitor; biochemical pActivity 6.9)
SIR1-365: RIPK1 (inhibitor; biochemical pActivity 7.0)
SZM594: RIPK1 (inhibitor; biochemical pActivity 7.01); RIPK3 (inhibitor; biochemical pActivity 7.11); BRAF (inhibitor; biochemical pActivity 6.49)
PN10: RIPK1 (inhibitor; biochemical pActivity 7.05); RIPK3 (biochemical pActivity 7.05); RIPK2 (inhibitor; biochemical pActivity 5.85)
ocadusertib: RIPK1 (inhibitor; biochemical pActivity 7.4)
Necrostatin 2 racemate: RIPK1 (inhibitor; biochemical pActivity 7.43)
RIPA-56: RIPK1 (inhibitor; biochemical pActivity 7.89; cellular pActivity 7.55)
SAR443122: RIPK1 (inhibitor; biochemical pActivity 8.0; cellular pActivity 7.91)
GSK547: RIPK1 (inhibitor; biochemical pActivity 8.0; cellular pActivity 8.4)
oditrasertib: RIPK1 (inhibitor; biochemical pActivity 8.5)
GSK3145095: RIPK1 (inhibitor; biochemical pActivity 8.75; cellular pActivity 8.2)
PMID24900635C21: RIPK1 (inhibitor; biochemical pActivity 8.89; cellular pActivity 7.8)
GSK963: RIPK1 (inhibitor; biochemical pActivity 9.1; cellular pActivity 8.4)
PD128342: RIPK2 (biochemical pActivity 5.92); RIPK1 (cellular pActivity 7.05)
WEHI-345: RIPK2 (biochemical pActivity 7.18; cellular pActivity 6.88)
PD172238: RIPK2 (biochemical pActivity 7.2); XIAP (biochemical pActivity 7.2)
PD172232: RIPK2 (biochemical pActivity 7.6); XIAP (biochemical pActivity 7.6)
PD172240: RIPK2 (biochemical pActivity 7.6); XIAP (biochemical pActivity 7.6)
PD141634: RIPK2 (biochemical pActivity 7.7); XIAP (biochemical pActivity 7.7)
PD172242: RIPK2 (biochemical pActivity 7.8); XIAP (biochemical pActivity 7.8)
PD172254: RIPK2 (biochemical pActivity 7.8); XIAP (biochemical pActivity 7.8)
PD172248: RIPK2 (biochemical pActivity 7.9); XIAP (biochemical pActivity 7.9)
RIPK2-IN-3: RIPK2 (biochemical pActivity 8.0)
PD172234: RIPK2 (biochemical pActivity 8.0); XIAP (biochemical pActivity 8.0)
PD172250: RIPK2 (biochemical pActivity 8.0); XIAP (biochemical pActivity 8.0)
